Gene set: REACTOME_DEFECTS_OF_CONTACT_ACTIVATION_SYSTEM_AND_KALLIKREIN_KININ_SYSTEM
Species: Homo sapiens
Database: MSigDB 2026.2.Hs, Reactome pathways
Description: Defects of contact activation system and kallikrein-kinin system
Exact source: R-HSA-9946127

Members (5):
- F2 (coagulation factor II, thrombin)
- F12 (coagulation factor XII)
- APP (amyloid beta precursor protein)
- KLKB1 (kallikrein B1)
- SERPING1 (serpin family G member 1)
